Set: protein import into nucleus, translocation
Species: Homo sapiens
Database: Harmonizome dataset GO Biological Process Annotations 2015
Description: A protein transport process that contributes to protein import into the nucleus, and that results in the vectorial transfer of a cargo-carrier protein complex through the nuclear pore complex from the cytoplasmic side to the nucleoplasmic side of the nuclear envelope. (Gene Ontology, GO_0000060)
Link: http://amigo.geneontology.org/amigo/term/GO:0000060
Set type: biological process

Genes (24):
BMAL1, ABRA, OPRD1, SEC61B, POLA2, GCKR, MT3, TNF, SIX3, OR1D2, RBM22, TP53, AGAP3, AKR1C3, TGFB1, CEP57, BCL6, NFKBIA, BCL3, IFNG, TNPO1, KPNB1, SLC11A1, AKT1
